CDC40
Homo sapiens, Harmonizome dataset Pathway Commons Protein-Protein Interactions

cell division cycle 40. Pre-mRNA splicing occurs in two sequential transesterification steps. The protein encoded by this gene is found to be essential for the catalytic step II in pre-mRNA splicing process. It is found in the spliceosome, and contains seven WD repeats, which function in protein-protein interactions. This protein has a sequence similarity to yeast Prp17 protein, which functions in two different cellular processes: pre-mRNA splicing and cell cycle progression. It suggests that this protein may play a role in cell cycle progression. [provided by RefSeq, Jul 2008] (NCBI Entrez Gene Database, 51362)

Link: http://www.ncbi.nlm.nih.gov/gene/51362
Set type: interacting protein
Association: protein-protein associations from low-throughput or high-throughput protein-protein interaction data
Measurement: association by data aggregation

Genes (180):
PRP4K, NUP214, NUP160, SNW1, CCDC12, RANBP2, H1-2, NUP58, SRSF9, POM121, RPL17, HNRNPU, ERH, HOMER3, NUP205, RPS3, RPS11, XAB2, SUZ12, AAAS, FYTTD1, THRAP3, SRRM2, PPIL1, KRT14,
NUP85, SRSF2, NUP62, ZC3H11A, RBM22, RPL21, IKBKB, TPR, AQR, CCDC9, RBM8A, NUP155, KRT16, DDX39A, EPS15, PAXBP1, SRSF12, TRA2A, RBM39, DDX17, ILF3, RPL8, SNRPB, DDX3X, H2AC1,
ACIN1, SRSF1, FMR1, HNRNPM, HNRNPF, SRSF7, KRT1, RPL3, YBX3, BCAS2, ALYREF, DHX38, SF3B1, DHX15, MATR3, PRPF8, SF3B2, ZC3H13, RNF31, RAE1, SMAD2, H4C6, PYM1, TADA2A, PNN,
HNRNPH2, NUP153, SRRM1, RALY, EIF4A3, HSPA1B, RPL15, AAR2, RSRC1, RPL26L1, YTHDC1, MAGOHB, RPL7A, UBC, PRMT1, SNRNP40, CHUK, PGAM5, NUP35, SNRNP200, RPL13, NUP93, RPL26, SRSF6, TRAF5,
H2AC7, HNRNPH1, RPS6, TUBA1B, SYF2, ZC3H14, SNRPD3, NUP210, ISY1, NUP188, MAGOH, CASC3, H2BC7, SEH1L, DHX8, DIABLO, CHTOP, BCLAF1, PPIE, SON, NUP88, SAP18, CRNKL1, NUP42, SNRPE,
TRAF2, SNRPD1, TRA2B, VIM, SMURF1, SNRPD2, TRAF6, TRAF3, PLRG1, HNRNPC, RPL10, RPL28, NUP43, ILF2, NUP133, CD40, NUP98, SRSF4, SF3B3, SNRNP70, RPS9, SF3A1, H3-4, NUP37, SAAL1,
YBX1, BIRC2, PRPF19, RPL18, RPL7, RPL4, SCAF1, CWC22, RNPS1, RPS8, RPS24, RPL6, NUP107, HTRA2, SRSF3, SRSF8, DDX39B, SLC25A5, RPL19, NUP50, RPL13A, EFTUD2, RPL24, HOMER1, CDC5L,
NUP54, CWC15, KRT9, SRSF10, TRAF1
